Organism: Saccharomyces cerevisiae S288C
Source: Alliance of Genome Resources disease annotations
Evidence codes: IEA electronic annotation; ISS sequence or structural similarity

Associated genes (6):
- COQ9 (ubiquinone biosynthesis protein COQ9): implicated, ISS based on COQ9 (Hsa) PMID:19375058 | implicated via orthology, IEA based on Coq9 (Mmu)
- COQ8 (protein kinase COQ8): implicated via orthology, IEA based on Coq8 (Dme) | implicated, ISS based on COQ8A (Hsa) PMID:18319072
- COQ1 (trans-hexaprenyltranstransferase): implicated via orthology, IEA based on Pdss2 (Mmu)
- COQ2 (4-hydroxybenzoate octaprenyltransferase): implicated, ISS based on COQ2 (Hsa) PMID:17332895; ISS based on COQ2 (Hsa) PMID:17374725; ISS based on COQ2 (Hsa) PMID:25564041; 1 more
- COQ5 (2-hexaprenyl-6-methoxy-1,4-benzoquinone methyltransferase): implicated, ISS based on COQ5 (Hsa) PMID:25152161; ISS based on COQ5 (Hsa) PMID:41199775
- COQ4 (ubiquinone biosynthesis protein COQ4): implicated, ISS based on COQ4 (Hsa) PMID:25658047

Further genes annotated to more specific terms (2):
- CAT5 (putative monooxygenase CAT5)
- COQ6 (putative N,N-dimethylaniline monooxygenase COQ6)

Disease: coenzyme Q10 deficiency disease
A mitochondrial metabolism disease that is characterized by a deficiency of CoQ10 resulting from reduced biosynthesis.
Identifier: DOID:0050730
Synonyms: coenzyme Q deficiency; CoQ Deficiency; primary coenzyme Q10 deficiency; primary CoQ10 deficiency; ubiquinone deficiency
Parent terms: is a mitochondrial metabolism disease; is a Ataxia; is a Muscle Weakness
Child terms with annotated genes: primary coenzyme Q10 deficiency 1 (1); primary coenzyme Q10 deficiency 2 (1); primary coenzyme Q10 deficiency 4 (1); primary coenzyme Q10 deficiency 5 (1); primary coenzyme Q10 deficiency 6 (1); primary coenzyme Q10 deficiency 7 (1); primary coenzyme Q10 deficiency 8 (1); primary coenzyme Q10 deficiency 9 (1)
